Organism: Homo sapiens
Source: Harmonizome dataset HMDB Metabolites of Enzymes
Set type: metabolite
Association: protein-metabolite associations by manual literature curation
Measurement: association by literature curation

Genes (34):
- APOA1 (apolipoprotein A1)
- APOA4 (apolipoprotein A4)
- APOA5 (apolipoprotein A5)
- APOB (apolipoprotein B)
- APOC3 (apolipoprotein C3)
- APOE (apolipoprotein E)
- CD36 (CD36 molecule (CD36 blood group))
- CEL (carboxyl ester lipase)
- CES1 (carboxylesterase 1)
- CETP (cholesteryl ester transfer protein)
- CPT1A (carnitine palmitoyltransferase 1A)
- CPT1B (carnitine palmitoyltransferase 1B)
- CPT2 (carnitine palmitoyltransferase 2)
- DGAT1 (diacylglycerol O-acyltransferase 1)
- DGAT2 (diacylglycerol O-acyltransferase 2)
- LIPA (lipase A, lysosomal acid type)
- LIPC (lipase C, hepatic type)
- LIPE (lipase E, hormone sensitive type)
- LIPF (lipase F, gastric type)
- LIPG (lipase G, endothelial type)
- LPL (lipoprotein lipase)
- MGLL (monoglyceride lipase)
- MOGAT1 (monoacylglycerol O-acyltransferase 1)
- MOGAT2 (monoacylglycerol O-acyltransferase 2)
- MOGAT3 (monoacylglycerol O-acyltransferase 3)
- MTTP (microsomal triglyceride transfer protein)
- P4HB (prolyl 4-hydroxylase subunit beta)
- PLB1 (phospholipase B1)
- PNLIP (pancreatic lipase)
- PNLIPRP1 (pancreatic lipase related protein 1)
- PNLIPRP2 (pancreatic lipase related protein 2 (gene/pseudogene))
- PNPLA3 (patatin like domain 3, 1-acylglycerol-3-phosphate O-acyltransferase)
- PNPLA4 (patatin like domain 4, phospholipase and triacylglycerol lipase)
- SLC27A1 (solute carrier family 27 member 1)

Gene set: TG(22:4(7Z,10Z,13Z,16Z)/18:2(9Z,12Z)/22:6(4Z,7Z,10Z,13Z,16Z,19Z))
Link: http://www.hmdb.ca/metabolites/HMDB54782
